Abnormality of body weight
Homo sapiens, Human Phenotype Ontology gene annotations

An abnormal increase or decrease of weight or an abnormal distribution of mass in the body.

Identifier: HP:0004323
Parent terms: is a Growth abnormality
Child terms with annotated genes: Increased body weight (436); Decreased body weight (1689); Abnormal waist to hip ratio (35); Abnormality of body mass index (30)
Further genes annotated only to more specific terms: 1926

Genes with this phenotype in their diseases (1):
- GHSR (growth hormone secretagogue receptor): Short stature due to GHSR deficiency (ORPHA:314811, frequent)
